Organism: Mus musculus
Source: miEAA, GO Annotations indirect mature

microRNAs (18):
mmu-miR-5110 mmu-miR-712-5p mmu-miR-124-3p mmu-miR-181a-5p mmu-miR-30e-5p mmu-miR-590-3p mmu-miR-1264-3p mmu-miR-5101 mmu-miR-344e-3p mmu-miR-344d-3p mmu-miR-133a-5p mmu-miR-410-3p mmu-miR-452-3p mmu-miR-136-5p mmu-miR-205-5p mmu-miR-223-3p mmu-miR-324-3p mmu-miR-1948-3p

microRNA set: club cell differentiation (GO:0060486)
